Gene set: THIORIDAZINE
Species: Homo sapiens
Database: Enrichr library DGIdb Drug Targets 2024
Set type: protein targets of a drug or compound
Resource: https://dgidb.org/

Genes (10):
- DRD2 (dopamine receptor D2)
- DRD3 (dopamine receptor D3)
- HTR2A (5-hydroxytryptamine receptor 2A)
- PPARD (peroxisome proliferator activated receptor delta)
- EHMT2 (euchromatic histone lysine methyltransferase 2)
- DRD1 (dopamine receptor D1)
- HTR2C (5-hydroxytryptamine receptor 2C)
- ADRA1A (adrenoceptor alpha 1A)
- DRD4 (dopamine receptor D4)
- CBX1 (chromobox 1)
